Organism: Danio rerio
Source: Gene Ontology annotations
Aspect: biological process
Evidence codes: IEA electronic annotation

Genes annotated directly (1):
- rad52 (RAD52 homolog, DNA repair protein): involved in, IEA

GO term: DNA recombinase assembly
The aggregation, arrangement and bonding together of strand exchange proteins (recombinases) into higher order oligomers on single-stranded DNA.
Identifier: GO:0000730
Synonyms: Rad51 nucleoprotein filament formation
Parent terms: is a protein-DNA complex assembly; is a DNA repair complex assembly; part of double-strand break repair via synthesis-dependent strand annealing
